Organism: Mus musculus
Source: MSigDB 2026.2.Mm, GO biological process

Members (6):
Actg1 Actn4 Cdh5 F11r Flna Tjp1

Gene list: GOBP_PROTEIN_LOCALIZATION_TO_BICELLULAR_TIGHT_JUNCTION
protein localization to bicellular tight junction
Exact source: GO:1902396
